Organism: Homo sapiens
Source: MSigDB 2026.2.Hs, GO biological process

Members (8):
ANK3, CNTN2, CNTNAP1, CNTNAP2, EPB41L3, MAL, PRICKLE2, UGT8

Set: GOBP_PROTEIN_LOCALIZATION_TO_AXON
protein localization to axon
Exact source: GO:0099612
